RAC1
Homo sapiens, miEAA, NPInter mature

microRNAs (52):
hsa-miR-100-3p hsa-miR-101-3p hsa-miR-1206 hsa-miR-1244 hsa-miR-1267 hsa-miR-1298-5p hsa-miR-135b-3p hsa-miR-136-3p hsa-miR-142-3p hsa-miR-143-3p hsa-miR-155-3p hsa-miR-16-1-3p hsa-miR-183-3p hsa-miR-186-3p hsa-miR-200b-3p hsa-miR-200c-3p hsa-miR-20a-3p hsa-miR-217-5p hsa-miR-297 hsa-miR-31-3p hsa-miR-3126-3p hsa-miR-3128 hsa-miR-3174 hsa-miR-3188 hsa-miR-3192-5p
hsa-miR-320a-3p hsa-miR-320b hsa-miR-367-3p hsa-miR-376a-3p hsa-miR-376b-3p hsa-miR-382-3p hsa-miR-425-3p hsa-miR-429 hsa-miR-4299 hsa-miR-4300 hsa-miR-485-3p hsa-miR-542-3p hsa-miR-545-3p hsa-miR-548u hsa-miR-558 hsa-miR-574-3p hsa-miR-575 hsa-miR-583 hsa-miR-589-3p hsa-miR-605-5p hsa-miR-630 hsa-miR-640 hsa-miR-652-3p hsa-miR-885-3p hsa-miR-944
hsa-miR-99a-3p hsa-miR-99b-3p
